# positive regulation of gamma-aminobutyric acid secretion (GO:0014054)

Organism: Mus musculus
Source: miEAA, GO Annotations indirect mature

microRNAs (10):
mmu-miR-1195, mmu-miR-1199-5p, mmu-miR-136-5p, mmu-miR-1896, mmu-miR-216b-5p, mmu-miR-3089-5p, mmu-miR-362-5p, mmu-miR-425-5p, mmu-miR-5135, mmu-miR-758-3p
